microRNA set: Mogs
Species: Mus musculus
Database: miEAA, miRTarBase mature

microRNAs (1):
- mmu-miR-124-3p
